Organism: Arabidopsis thaliana
Source: Gene Ontology annotations
Aspect: biological process
Evidence codes: IBA biological aspect of ancestor

Genes annotated directly (3):
- AT2G05120 (Nucleoporin, Nup133/Nup155-like protein): involved in, IBA
- NUP155 (nucleoporin 155): involved in, IBA
- RAE1 (Transducin/WD40 repeat-like superfamily protein): involved in, IBA

Further genes annotated to more specific terms (6):
AT1G10390, AT1G59660, AT1G63540, AT3G14120, EER5, SAR1

GO term: transcription-dependent tethering of RNA polymerase II gene DNA at nuclear periphery
The chromosome organization process in which the DNA sequence containing a gene transcribed by RNA polymerase II is maintained in a specific location at the nuclear periphery. In S. cerevisiae, this process involves cis-acting DNA sequences such as the TATA box and upstream activating sequence (UAS) elements, trans-acting transcriptional activators, and also the 3'-UTR of the transcript.
Identifier: GO:0000972
Parent terms: is a chromosome organization
Child terms with annotated genes: post-transcriptional tethering of RNA polymerase II gene DNA at nuclear periphery (6)
